abnormal cornea morphology
Mus musculus, Mouse Genome Informatics, Mammalian Phenotype annotations of single-gene genotypes

any structural anomaly of the transparent anterior portion of the fibrous coat of the eye that covers the iris, pupil, and anterior chamber; together with the lens, the cornea refracts light

Identifier: MP:0001312
Synonyms: abnormal corneal morphology; abnormal tarsal conjunctiva morphology; abnormal tunica cornea morphology
Parent terms: is a abnormal anterior eye segment morphology
Child terms with annotated genes: fused cornea and lens (22); cornea opacity (175); cornea scarring (9); cornea abrasion (2); abnormal Descemet membrane morphology (8); abnormal cornea stroma morphology (38); abnormal cornea endothelium morphology (13); cornea vascularization (49); cornea deposits (13); abnormal cornea epithelium morphology (43); abnormal Bowman membrane morphology (1); cornea ulcer (3); corneal-lenticular stalk (4); anterior iris synechia (20); absent cornea (3); cornea perforation (5); abnormal cornea size (75)

Genes whose perturbation gives this phenotype (161):
- Limk2: Limk2<Gt(OST80053)Lex>/Limk2<Gt(OST80053)Lex> PMID:23071748
- Tgfbi: Tgfbi<em1Yaou>/Tgfbi<em1Yaou> PMID:32029872
- Fgf10: Fgf10<tm1b(EUCOMM)Wtsi>/Fgf10<+>
- Ncs1 (neuronal calcium sensor 1): Ncs1<tm1b(EUCOMM)Hmgu>/Ncs1<tm1b(EUCOMM)Hmgu>
- Arsb: Arsb<tm1Cptr>/Arsb<tm1Cptr> PMID:12904606
- Slc17a2: Slc17a2<em1(IMPC)J>/Slc17a2<em1(IMPC)J>
- Lum: Lum<tm1Chak>/Lum<tm1Chak> PMID:11431438
- Zfp469: Zfp469<em1Chms>/Zfp469<em1Chms> PMID:34368841
- Chst5: Chst5<tm1Knsh>/Chst5<tm1Knsh> PMID:16938851
- Abi2 (abl interactor 2): Abi2<tm1b(EUCOMM)Wtsi>/Abi2<tm1b(EUCOMM)Wtsi>
- Sh3pxd2b: Sh3pxd2b<Gt(GST_1527_E5)Lex>/Sh3pxd2b<Gt(GST_1527_E5)Lex> PMID:20137777
- Pygo2: Pygo2<tm1.2Xdai>/Pygo2<tm1.2Xdai> PMID:17458864
- Zc3hc1: Zc3hc1<tm1a(KOMP)Wtsi>/Zc3hc1<tm1a(KOMP)Wtsi>
- Myo10: Myo10<tm2(KOMP)Wtsi>/Myo10<tm2(KOMP)Wtsi>
- Cm: Cm/+ PMID:7283170
- Dsg1b: Dsg1b<tm1a(KOMP)Wtsi>/Dsg1b<tm1a(KOMP)Wtsi>
- Bmal1: Bmal1<tm1Bra>/Bmal1<tm1Bra> PMID:16847346
- Spns2 (SPNS lysolipid transporter 2, sphingosine-1-phosphate): Spns2<tm1b(KOMP)Wtsi>/Spns2<tm1b(KOMP)Wtsi>; Spns2<tm1a(KOMP)Wtsi>/Spns2<tm1a(KOMP)Wtsi>; Spns2<tm1a(KOMP)Wtsi>/Spns2<tm1a(KOMP)Wtsi> PMID:24652767
- Dsc2: Dsc2<tm1e(KOMP)Wtsi>/Dsc2<tm1e(KOMP)Wtsi>
- lg (lid gap): lg<Stn>/lg<Stn> PMID:5630254
- Ahcyl1: Ahcyl1<tm1a(EUCOMM)Wtsi>/Ahcyl1<tm1a(EUCOMM)Wtsi>
- Fbxl18: Fbxl18<tm1b(EUCOMM)Hmgu>/Fbxl18<tm1b(EUCOMM)Hmgu>
- Prmt3: Prmt3<tm1a(EUCOMM)Wtsi>/Prmt3<tm1a(EUCOMM)Wtsi> PMID:24652767
- Efna5: Efna5<tm1b(EUCOMM)Wtsi>/Efna5<tm1b(EUCOMM)Wtsi>
- Nsun2: Nsun2<tm1a(EUCOMM)Wtsi>/Nsun2<tm1a(EUCOMM)Wtsi> PMID:24652767
- Tcra-J: Tcra-J<tm1Tgi>/Tcra-J<tm1Tgi> PMID:18172081
- Coq6: Coq6<tm1b(EUCOMM)Hmgu>/Coq6<+>
- Frem2: Frem2<em1Hali>/Frem2<em2Hali> PMID:30802441
- Gimap3: Gimap3<em1(IMPC)J>/Gimap3<em1(IMPC)J>
- Zc3h14: Zc3h14<tm1a(KOMP)Wtsi>/Zc3h14<tm1a(KOMP)Wtsi>
- Slc26a9: Slc26a9<em1(IMPC)Mbp>/Slc26a9<+>
- Ik: Ik<em2(IMPC)Kmpc>/Ik<+>
- Col4a1: Col4a1<Svc>/Col4a1<+> PMID:11929848
- Golga1: Golga1<awag>/Golga1<awag>
- Nfil3: Nfil3<tm1.1(KOMP)Vlcg>/Nfil3<tm1.1(KOMP)Vlcg>
- Kat14: Kat14<tm1a(KOMP)Wtsi>/Kat14<tm1a(KOMP)Wtsi>; Kat14<tm1a(KOMP)Wtsi>/Kat14<tm1a(KOMP)Wtsi> PMID:24652767
- Ccr3: Ccr3<em1(IMPC)Ccpcz>/Ccr3<em1(IMPC)Ccpcz>
- Bmp4: Bmp4<tm1Blh>/Bmp4<+> PMID:11722794
- Cryba2: Cryba2<Aca30>/Cryba2<Aca30> PMID:21212184
- Tmem63b: Tmem63b<tm1b(EUCOMM)Wtsi>/Tmem63b<+>
- Abhd17b: Abhd17b<em1(IMPC)J>/Abhd17b<em1(IMPC)J>
- Ltn1: Ltn1<tm1b(EUCOMM)Hmgu>/Ltn1<tm1b(EUCOMM)Hmgu>
- Inpp1: Inpp1<tm1b(KOMP)Wtsi>/Inpp1<tm1b(KOMP)Wtsi>
- Nfe2: Nfe2<em1(IMPC)Ccpcz>/Nfe2<+>
- Rab19: Rab19<tm1b(EUCOMM)Hmgu>/Rab19<tm1b(EUCOMM)Hmgu>
- Zcrb1: Zcrb1<em1(IMPC)Ccpcz>/Zcrb1<+>
- Ubiad1: Ubiad1<em1(IMPC)J>/Ubiad1<+>; Ubiad1<em1Wwk>/Ubiad1<em1Wwk> PMID:29977031; Ubiad1<em1Wwk>/Ubiad1<+> PMID:29977031
- Camsap3: Camsap3<tm1a(EUCOMM)Wtsi>/Camsap3<tm1a(EUCOMM)Wtsi>
- Ogn: Ogn<tm1Eta>/Ogn<tm1Eta> PMID:12432342
- Trrap: Trrap<tm1a(EUCOMM)Wtsi>/Trrap<+>
- Eda: Eda<Ta-6J>/Y PMID:15972955
- Efna4: Efna4<tm1.1(KOMP)Vlcg>/Efna4<tm1.1(KOMP)Vlcg>
- Cog6: Cog6<tm1a(EUCOMM)Wtsi>/Cog6<tm1a(EUCOMM)Wtsi>
- Rarb: Rarb<em1(IMPC)Kmpc>/Rarb<em1(IMPC)Kmpc>
- Dnm1l: Dnm1l<tm1b(KOMP)Wtsi>/Dnm1l<+>
- Map3k1: Map3k1<tm1Yxia>/Map3k1<tm1Yxia> PMID:21862560
- Dstn: Dstn<corn1>/Dstn<corn1> PMID:18628996; Dstn<tm1.1Wit>/Dstn<tm1.1Wit> PMID:17875668
- Tfap2a: Tfap2a<tm1Will>/Tfap2a<tm1Will> PMID:9918694
- Pah: Pah<em1(IMPC)Tcp>/Pah<em1(IMPC)Tcp>; Pah<em1Skym>/Pah<em1Skym> PMID:33790381
- Col5a2: Col5a2<tm1Rmz>/Col5a2<tm1Rmz> PMID:7704020
- Adcyap1: Adcyap1<tm1Aba>/Adcyap1<tm1Aba> PMID:27345595
- Krt12: Krt12<tm1.1(KRT12*L132P)Arte>/Krt12<tm1.1(KRT12*L132P)Arte> PMID:26758872
- Rnf168: Rnf168<tm2b(EUCOMM)Hmgu>/Rnf168<tm2b(EUCOMM)Hmgu>
- B3gnt7: B3gnt7<tm1Akam>/B3gnt7<tm1Akam> PMID:29625490
- Slx4: Slx4<tm1a(EUCOMM)Wtsi>/Slx4<tm1a(EUCOMM)Wtsi> PMID:21240276; Slx4<tm1a(EUCOMM)Wtsi>/Slx4<tm1a(EUCOMM)Wtsi>
- ey4: ey4/ey4 PMID:16332269
- Gtpbp10: Gtpbp10<tm1b(KOMP)Mbp>/Gtpbp10<tm1b(KOMP)Mbp>
- Cryab: Cryab<tm1.1Ady>/Cryab<tm1.1Ady> PMID:21445271; Cryab<tm1.1Ady>/Cryab<+> PMID:21445271
- Agap1: Agap1<tm1a(EUCOMM)Wtsi>/Agap1<tm1a(EUCOMM)Wtsi>
- Nfkb1: Nfkb1<tm1a(KOMP)Wtsi>/Nfkb1<tm1a(KOMP)Wtsi>
- Dhx40: Dhx40<tm1b(KOMP)Wtsi>/Dhx40<tm1b(KOMP)Wtsi>
- Itgb4: Itgb4<tm1Son>/Itgb4<tm1Son> PMID:8673140
- Cstb: Cstb<tm1Rm>/Cstb<tm1Rm> PMID:9806543; Cstb<tm1Rm>/Cstb<tm1Rm> PMID:12934064
- bdd: bdd/bdd
- Pex3: Pex3<tm1a(EUCOMM)Wtsi>/Pex3<tm1a(EUCOMM)Wtsi>
- Bltp2: Bltp2<em1(IMPC)J>/Bltp2<+>
- Tmem108: Tmem108<tm1b(EUCOMM)Wtsi>/Tmem108<tm1b(EUCOMM)Wtsi>
- Gja8: Gja8<dcm>/Gja8<dcm> PMID:15253273
- Trpa1 (transient receptor potential cation channel, subfamily A, member 1): Trpa1<em1(IMPC)J>/Trpa1<em1(IMPC)J>
- Npc1: Npc1<m1N>/Npc1<m1N> PMID:22163015
- Pitx2: Pitx2<tm1Kki>/Pitx2<tm1Kki> PMID:10572050; Pitx2<tm1Jfm>/Pitx2<tm1Jfm> PMID:10499585
- Abca16: Abca16<em1(IMPC)J>/Abca16<em1(IMPC)J>
- Asxl1: Asxl1<tm1a(EUCOMM)Wtsi>/Asxl1<+>
- Ahsa2: Ahsa2<tm1b(EUCOMM)Wtsi>/Ahsa2<tm1b(EUCOMM)Wtsi>
- Bld: Bld/Bld<+> PMID:5656921
- Dap: Dap<tm1a(KOMP)Mbp>/Dap<tm1a(KOMP)Mbp>
- Far2: Far2<em1Akih>/Far2<em1Akih> PMID:35238077
- Slc25a28: Slc25a28<tm1b(EUCOMM)Wtsi>/Slc25a28<tm1b(EUCOMM)Wtsi>
- Rnps1: Rnps1<em1(IMPC)Hmgu>/Rnps1<+>
- Irx3: Irx3<em2(IMPC)H>/Irx3<em2(IMPC)H>
- Dcaf15: Dcaf15<tm1a(EUCOMM)Hmgu>/Dcaf15<tm1a(EUCOMM)Hmgu>
- Elk4: Elk4<tm1a(EUCOMM)Wtsi>/Elk4<tm1a(EUCOMM)Wtsi>
- Pex6: Pex6<em1(IMPC)Tcp>/Pex6<+>
- Pltp: Pltp<tm1Jia>/Pltp<tm1Jia> PMID:21514421
- Dusp11: Dusp11<tm1b(EUCOMM)Wtsi>/Dusp11<tm1b(EUCOMM)Wtsi>
- Tacr3 (tachykinin receptor 3): Tacr3<em1(IMPC)J>/Tacr3<em1(IMPC)J>
- Adam17: Adam17<tm1Imx>/Adam17<tm1Imx> PMID:9812885; Adam17<woe>/Adam17<woe> PMID:20194968
- Ppat: Ppat<em1(IMPC)Tcp>/Ppat<+>
- Thbs1: Thbs1<tm1Hyn>/Thbs1<tm1Hyn> PMID:19700744
- Pnldc1: Pnldc1<em1(IMPC)Bay>/Pnldc1<em1(IMPC)Bay>
- Foxe3: Foxe3<dyl>/Foxe3<dyl> PMID:109409; Foxe3<tm1Mjam>/Foxe3<tm1Mjam> PMID:16199865; Foxe3<tm1Pca>/Foxe3<tm1Pca> PMID:17064680
- Dkk2: Dkk2<tm1Lmgd>/Dkk2<tm1Lmgd> PMID:16672341
- Galns: Galns<tm1Toma>/Galns<tm1Toma> PMID:14583446; Galns<tm2(GALNS)Toma>/Galns<tm2(GALNS)Toma> PMID:16219627
- Neurod2: Neurod2<em1(IMPC)Hmgu>/Neurod2<em1(IMPC)Hmgu>
- Spry4: Spry4<tm1b(KOMP)Mbp>/Spry4<tm1b(KOMP)Mbp>
- Sdr42e1: Sdr42e1<em1(IMPC)J>/Sdr42e1<em1(IMPC)J>
- Glyctk: Glyctk<em1(IMPC)J>/Glyctk<em1(IMPC)J>
- Stat1: Stat1<tm1Rds>/Stat1<tm1Rds> PMID:10865997
- Aspa: Aspa<tm1b(EUCOMM)Wtsi>/Aspa<tm1b(EUCOMM)Wtsi>
- Nab2: Nab2<tm1b(EUCOMM)Hmgu>/Nab2<tm1b(EUCOMM)Hmgu>
- Hsf4: Hsf4<tm1b(KOMP)Wtsi>/Hsf4<tm1b(KOMP)Wtsi>
- Edaradd: Edaradd<cr>/Edaradd<cr> PMID:24539712
- Ube3b: Ube3b<em1(IMPC)Bay>/Ube3b<+>
- Foxc1: Foxc1<tm1Blh>/Foxc1<tm1Blh> PMID:9635428; Foxc1<tm1Blh>/Foxc1<+> PMID:10767326
- Sik3: Sik3<tm1a(EUCOMM)Hmgu>/Sik3<tm1a(EUCOMM)Hmgu>
- Pitx1: Pitx1<em1(IMPC)Wtsi>/Pitx1<+>
- Lmna: Lmna<tm1b(EUCOMM)Wtsi>/Lmna<+>
- Ubl7: Ubl7<em1(IMPC)Tcp>/Ubl7<em1(IMPC)Tcp>
- Anpep: Anpep<em1(IMPC)Hmgu>/Anpep<em1(IMPC)Hmgu>
- Zdhhc16 (zinc finger, DHHC domain containing 16): Zdhhc16<tm1Goff>/Zdhhc16<tm1Goff> PMID:26644582
- Pepd: Pepd<tm1a(KOMP)Wtsi>/Pepd<tm1a(KOMP)Wtsi>
- Chmp3: Chmp3<tm1b(EUCOMM)Hmgu>/Chmp3<+>
- Lgr4: Lgr4<Gt(LST020)Byg>/Lgr4<Gt(LST020)Byg> PMID:18424556
- Hip1: Hip1<em1(IMPC)Hmgu>/Hip1<em1(IMPC)Hmgu>
- Drc11: Iqca1<em1(IMPC)J>/Iqca1<em1(IMPC)J>
- Mab21l1: Mab21l1<tm1Nao>/Mab21l1<tm1Nao> PMID:12642482; Mab21l1<em1Drf>/Mab21l1<em1Drf> PMID:36413568
- Meis2: Meis2<tm1.2Zkoz>/Meis2<tm1.2Zkoz> PMID:26545946
- Klhl5: Klhl5<tm1b(EUCOMM)Hmgu>/Klhl5<tm1b(EUCOMM)Hmgu>
- Barx2: Barx2<tm1b(EUCOMM)Hmgu>/Barx2<tm1b(EUCOMM)Hmgu>
- Vps26c: Vps26c<em1(IMPC)J>/Vps26c<+>
- Frem1 (Fras1 related extracellular matrix protein 1): Frem1<bat>/Frem1<bat> PMID:21507892
- Egr1: Egr1<tm1Jmi>/Egr1<tm1Jmi> PMID:17197510
- Pfn1: Pfn1<tm1a(EUCOMM)Wtsi>/Pfn1<+>
- Zc3h13: Zc3h13<em1(IMPC)J>/Zc3h13<+>
- Ppip5k2: Ppip5k2<tm1b(EUCOMM)Wtsi>/Ppip5k2<tm1b(EUCOMM)Wtsi> PMID:38869368; Ppip5k2<tm1b(EUCOMM)Wtsi>/Ppip5k2<+> PMID:38869368; Ppip5k2<em1Yul>/Ppip5k2<em1Yul> PMID:38869368; 3 more
- Msx2: Msx2<tm1Rilm>/Msx2<tm1Rilm> PMID:22503753
- Sf3b3: Sf3b3<em1(IMPC)J>/Sf3b3<+>
- Frmd3: Frmd3<em1(IMPC)J>/Frmd3<em1(IMPC)J>
- Phgdh: Phgdh<tm1b(KOMP)Wtsi>/Phgdh<+>
- Lmx1b: Lmx1b<tm1Rjo>/Lmx1b<tm1Rjo> PMID:20568247
- Prdm4: Prdm4<tm1b(EUCOMM)Hmgu>/Prdm4<tm1b(EUCOMM)Hmgu>
- Amotl2 (angiomotin-like 2): Amotl2<em1(IMPC)Mbp>/Amotl2<em1(IMPC)Mbp>
- Abcb5: Abcb5<tm1.2Nyf>/Abcb5<tm1.2Nyf> PMID:25030174
- Ifi27l2a (interferon, alpha-inducible protein 27 like 2A): Ifi27l2a<tm1.1(KOMP)Vlcg>/Ifi27l2a<tm1.1(KOMP)Vlcg>
- Plg: Plg<tm1Jld>/Plg<tm1Jld> PMID:9473227
- Ppp1r13l: Ppp1r13l<woe2>/Ppp1r13l<woe2> PMID:22928477
- Idua: Idua<em1(IMPC)Hmgu>/Idua<em1(IMPC)Hmgu>
- Mcph1: Mcph1<tm1a(EUCOMM)Wtsi>/Mcph1<tm1a(EUCOMM)Wtsi>; Mcph1<tm1a(EUCOMM)Wtsi>/Mcph1<tm1a(EUCOMM)Wtsi> PMID:24652767
- Ankrd35: Ankrd35<em1(IMPC)J>/Ankrd35<em1(IMPC)J>
- Gas1: Gas1<tm1Fan>/Gas1<tm1Fan> PMID:11456441
- Cdc14b (CDC14 cell division cycle 14B): Cdc14b<tm1.2Pzg>/Cdc14b<tm1.2Pzg> PMID:21262768
- Pax6: Pax6<Sey-Neu>/Pax6<+> PMID:12714618; Pax6<132-14Neu>/Pax6<+> PMID:9166583; Pax6<Sey>/Pax6<Sey> PMID:17064680
- Fbxo21: Fbxo21<em1(IMPC)J>/Fbxo21<em1(IMPC)J>
- Tom1l2: Tom1l2<Gt(XG909)Byg>/Tom1l2<+> PMID:18343975
- Mettl5: Mettl5<em1(IMPC)Hmgu>/Mettl5<em1(IMPC)Hmgu>
- Cidea: Cidea<tm1b(EUCOMM)Hmgu>/Cidea<tm1b(EUCOMM)Hmgu>
- oe: oe/oe
- Col17a1: Col17a1<em8Dcr>/Col17a1<em8Dcr> PMID:37796769
- Awat2: Awat2<tm1.2Golc>/Awat2<tm1.2Golc> PMID:32851726; Awat2<tm1.2Golc>/Y PMID:32851726; Awat2<em1Akih>/Awat2<em1Akih> PMID:34113821
- Thap1: Thap1<em1(IMPC)J>/Thap1<+>
- Grb7 (growth factor receptor bound protein 7): Grb7<tm1b(EUCOMM)Wtsi>/Grb7<tm1b(EUCOMM)Wtsi>

Further genes annotated to more specific terms (223):
Abcg2, Acc, Ace2, Acsl5, Adamts10, Adgrf4, Adipor1, Afg1l, Ahsg, Alg14, Alkal2, Alm, Apo, Apoca, Apoe, App, Aqp5, Ascc1, Ash1l, Atp8b1, Aurka, Bace2, Best2, Bnc1, Bnc2,
Bri3, Bscl2, Cat4, Ccdc178, Ccdc180, Ccr5, Cdc42, Ceacam16, Cenpt, Chsy1, Chuk, Cisd2, Cldnd2, Clec5a, Cog7, Col18a1, Col4a2, Col8a1, Col8a2, Cpap, crf21, Csgalnact1, Ctnnb1, Ctns, Ctsd,
Ctsl, Cubn, Cxcr2, Cyp1b1, Dpt, Dsc1, Eccp, Eef1d, Egfr, Ehmt1, Elmo3, Epb41l1, Ercc2, Esyt1, Ey3, eyl2, eyl5, Fam20a, Fancf, Fbn2, Fgf20, fh, Fign, Fkbp5, Fkrp,
Flt1, Fmod, Foxc2, Foxf2, Foxn1, Foxo3, Frmd4b, Fsd2, Gabra2, Galnt9, Gja1, Gje1, Gmppa, gp, Gpc4, Grip1, Gsdma3, Hbs1l, Hhat, Hrh4, Hyal4, Id3, Idc, Ifnar1, Ifng,
Ift54, Ikzf2, Ing5, Inhbb, Ints15, Iqcb1, Itpr3, Jag1, Kctd1, Kera, Kifc3, Klf12, Klhdc2, Klhl20, Krt14, Krt34, Krt4, Krt80, Lama4, Lep, Lhfpl2, Lpcat2b, Maf, Man2b1, Mapkap1,
Muc5ac, Myh9, Myo1a, Myrf, Nadsyn1, Ngp, Nmf128, nmf131, Nmral1, Nodal, Nrtn, Ntrk1, Nup62cl, Otub1, Otx1, Otx2, Pcdh18, Pcs1, Pcsk6, Pde4dip, Pgf, Pitx3, Pld4, Plekha5, Poldip3,
Ppfia4, Ppp2cb, Psap, Psmg1, Ptma, Pxdn, Rab24, Rad54l, Rdh10, Rfxap, Rgs2, Rgsc1159, Rgsc1371, Rgsc1465, Rgsc657, Rgsc834, Rgsc976, Ric8b, Rnf19b, Rxra, Scamp2, Sec14l5, Serpinb9, Serpinc1, Setd6,
Sgsh, Shroom4, Sirt6, Slc1a1, Slc30a4, Slc30a6, Slc30a7, Slc39a13, Slc4a11, Slc4a4, Slc5a5, Slc6a20b, Sod1, Spn, Sprr1a, Stat4, Stk35, Stra6l, Tcf23, Tcf7l1, Tead1, Tenm4, Tgfa, Tgfb2, Thpo,
Tiam1, Tim, Tmco1, Tmem50b, Tnfrsf11b, Topors, Trappc2b, Trim2, Trim33, Trim39, Trp63, U2af1, Ubac1, Vav2, Vegfb, Vwa5a, Wdr45, Xpa, Zbtb16, Zbtb4, Zdhhc23, Zeb1, Zmat5
